Organism: Mus musculus
Source: singleCellBase
Tissue: Embryos

Markers, PMID 30787436 (1):
- Nkx1-2 (NK1 homeobox 2)

Cell type: Caudal epiblast, Embryos
Papers: A single-cell molecular map of Mouse gastrulation and early organogenesis
